Gene set: 20117289-Table2b
Species: Homo sapiens
Database: Harmonizome dataset GeneSigDB Published Gene Signatures
Study: PMID:20117289
Link: http://genesigdb.org/genesigdb/signaturedetail.jsp?signatureId=20117289-Table2b
Set type: PubMedID
Association: gene-PubMedID associations by PubMedID of publication reporting gene signature
Measurement: association by data aggregation

Genes (16):
- ASNS (asparagine synthetase (glutamine-hydrolyzing))
- CP (ceruloplasmin)
- FANCD2 (FA complementation group D2)
- GALNT14 (polypeptide N-acetylgalactosaminyltransferase 14)
- IGFBP5 (insulin like growth factor binding protein 5)
- IL6ST (interleukin 6 cytokine family signal transducer)
- KIF20A (kinesin family member 20A)
- MARCO (macrophage receptor with collagenous structure)
- MPHOSPH6 (M-phase phosphoprotein 6)
- MRPL15 (mitochondrial ribosomal protein L15)
- NANOS1 (nanos C2HC-type zinc finger 1)
- PHGDH (phosphoglycerate dehydrogenase)
- PTTG2 (pituitary tumor-transforming 2)
- S100A8 (S100 calcium binding protein A8)
- S100A9 (S100 calcium binding protein A9)
- SLC7A11 (solute carrier family 7 member 11)
